Organism: Homo sapiens
Source: Harmonizome dataset DisGeNET Gene-Disease Associations
Set type: disease
Association: gene-disease associations curated from genetic association studies
Measurement: genetic association by data aggregation from genome-wide association and other genetic association studies

Genes (9):
PGM3, BPNT2, FLNB, XYLT2, FAM20B, XYLT1, CSGALNACT1, CHST3, CANT1

Set: Desbuquois Syndrome
Desbuquois syndrome (DBQD) is an osteochondrodysplasia characterized by severe micromelic dwarfism, facial dysmorphism, joint laxity, multiple dislocations, vertebral and metaphyseal abnormalities and advanced carpotarsal ossification. Two forms have been distinguished on the basis of the presence (type 1) or the absence (type 2) of characteristic hand anomalies. (Orphanet Rare Disease Ontology, Orphanet_1425)
Link: https://www.disgenet.org/browser/0/1/0/C0432242
